Organism: Homo sapiens
Source: Harmonizome dataset DisGeNET Gene-Disease Associations
Set type: disease
Association: gene-disease associations curated from genetic association studies
Measurement: genetic association by data aggregation from genome-wide association and other genetic association studies

Genes (21):
AR, CDH1, CKAP4, CRIPTO, CRIPTO3, FZR1, GDF3, GMNN, HMMR, HSD17B3, MDM2, MLH1, MRC1, MSH6, PMS2, RNF43, RPE65, SOX2, TP53, TP63, UVRAG

Gene set: Germ Cell Neoplasia
Link: https://www.disgenet.org/browser/0/1/0/C4021985
